Organism: Mus musculus (genes given as human orthologs)
Source: Harmonizome dataset MPO Gene-Phenotype Associations
Set type: phenotype
Association: gene-phenotype associations from phenotyping studies of knockout mice
Measurement: association by various assays depending on phenotype

Genes (23):
CAPN3 CAV3 COL4A1 DMD DYSF EPB41 FKRP GHR IGHMBP2 ITGA7 LARGE1 MPV17 NDUFS3 NOS3 PCMT1 SGCA SGCD SGCG SYNC TCEAL5 WHRN ZDHHC13 ZMPSTE24

Gene set: abnormal creatine kinase level
abnormal level of the enzyme that catalyzes the reversible transfer of creatine to phosphocreatine (Mammalian Phenotype Ontology, MP_0020279)
Link: http://www.informatics.jax.org/searches/Phat.cgi?id=MP:0020279
